GO0009168 purine ribonucleoside monophosphate biosynthetic process
Homo sapiens, miEAA, miRWalk GO mature

microRNAs (47):
- hsa-let-7a-5p
- hsa-let-7b-5p
- hsa-let-7e-5p
- hsa-miR-1-3p
- hsa-miR-10a-5p
- hsa-miR-10b-5p
- hsa-miR-1180-3p
- hsa-miR-125a-3p
- hsa-miR-125b-5p
- hsa-miR-1301-3p
- hsa-miR-155-5p
- hsa-miR-16-5p
- hsa-miR-17-3p
- hsa-miR-18a-3p
- hsa-miR-192-5p
- hsa-miR-197-3p
- hsa-miR-19b-3p
- hsa-miR-20a-5p
- hsa-miR-215-5p
- hsa-miR-23a-3p
- hsa-miR-23b-3p
- hsa-miR-26b-5p
- hsa-miR-27a-3p
- hsa-miR-28-5p
- hsa-miR-29a-3p
- hsa-miR-29b-3p
- hsa-miR-30a-5p
- hsa-miR-30b-5p
- hsa-miR-320a-3p
- hsa-miR-324-3p
- hsa-miR-324-5p
- hsa-miR-330-5p
- hsa-miR-335-5p
- hsa-miR-33b-5p
- hsa-miR-342-3p
- hsa-miR-34a-5p
- hsa-miR-378a-5p
- hsa-miR-425-5p
- hsa-miR-484
- hsa-miR-505-3p
- hsa-miR-615-3p
- hsa-miR-744-5p
- hsa-miR-769-5p
- hsa-miR-93-3p
- hsa-miR-93-5p
- hsa-miR-96-5p
- hsa-miR-98-5p
